PMC4426090 F6
Homo sapiens, Enrichr library PFOCR Pathways 2023

Study: PMC4426090
Set type: genes read from a pathway figure of a published paper
Resource: https://pfocr.wikipathways.org/

Genes (12):
CD99, CDC42, CXCR4, ERMN, ITGA4, ITGAL, ITGAM, JAM2, JAM3, RAC2, TEC, VASP
